# ABprpapaap

Organism: Caenorhabditis elegans
Source: WormBase anatomy annotations

embryonic cell

Genes expressed here (8):
- hcp-3 (Histone H3-like centromeric protein hcp-3): uncertain, WBPaper00005281
- elt-6 (Transcription factor elt-6): WBPaper00040986; WBPaper00004833
- sys-1 (Beta-catenin homolog sys-1): WBPaper00046940
- ten-1 (EGF-like domain-containing protein;Teneurin-1;Tox-GHH domain-containing protein): WBPaper00025239
- egl-18 (Putative transcription factor egl-18): WBPaper00004833
- nhr-2 (Nuclear hormone receptor family member nhr-2): uncertain, WBPaper00002779
- hlh-16 (BHLH domain-containing protein): WBPaper00046940
- hlh-2 (Helix-loop-helix protein hlh-2): WBPaper00046940

Genes expressed here: WBPaper00040986 (4):
- ceh-41 (Homeobox domain-containing protein)
- myrf-2 (Myelin regulatory factor homolog 2, N-terminal)
- fkh-4 (Forkhead box protein fkh-4)
- F21D5.9 (C2H2-type domain-containing protein)

Identifier: WBbt:0006010
Parent terms: is a embryonic cell
